Cell type: Melanoblasts, Kidney
Species: Homo sapiens
Database: singleCellBase
Papers: Single-Cell Characterization of Malignant Phenotypes and Developmental Trajectories of Adrenal Neuroblastoma
Tissue: Kidney

Markers, PMID 32946775 (3):
- DCT (dopachrome tautomerase)
- MITF (melanocyte inducing transcription factor)
- PMEL (premelanosome protein)
